Organism: Mus musculus
Source: TargetScan Mouse
Method: predicted from conserved seed matches in 3' UTRs; 8mer sites are usually the strongest, then 7mer-m8 and 7mer-A1

Predicted targets whose best site is 7mer-1a (20):
Vcpip1, Igsf10, Gins2, Srek1, Map3k8, Cdk8, Hecw1, Gphn, Trnt1, Fbxw2, Ccnt2, Gmeb1, Adrb3, Timm8a1, Senp1, Phf20l1, Fam222b, Cul3, Cnot2, Map3k12

Predicted targets whose best site is 7mer-m8 (63):
C2cd2l, Loxl4, Edc3, Tns4, Parva, Iglon5, Pex11a, Golph3, Acan, Fbxo33, Ube2h, Cers5, Slc7a6, Marchf7, Rnf43, Ece1, Atn1, Runx1t1, Pmf1, Mapre3, Zfp397, Por, Gmppa, Ppme1, Tmem35a,
Gng2, Sepsecs, Lrrc10b, Itgav, Luc7l3, Cacng2, Kat7, Hpcal4, Cdh24, Arid1b, Arrdc3, Epha7, Macir, Nol7, Paxip1, Hnrnpr, Trpm3, Rbck1, Znfx1, Nsd1, Src, Jade1, Timp3, Ccdc163, Mrtfa,
Xkr7, Papln, Top1, Ngfr, Dnajc27, Mapkbp1, Msi1, Zbtb20, Atrn, Klhl17, Plekhh2, Atf6b, Diablo

Predicted targets whose best site is 8mer (49):
Frmpd4, Rab6a, Dcun1d1, Camta2, Zfp202, Btaf1, Prcp, Prss22, Pax8, Ubfd1, Popdc1, Abtb3, 5830462I19Rik, Hdac7, Hoxa3, Gpr173, St13, Casp12, Tcf4, Sp4, Dgki, Cux1, Ivl, Chst2, Plekha3,
Dagla, Pou6f1, Pcmtd1, Pklr, Aven, Ptbp3, Syt1, Paxbp1, Add1, Vegfa, Pip4p1, Mphosph9, Pitpna, Apc, Abhd15, Garem1, Lrrc39, Pde3a, Surf2, Abce1, Grk5, Chl1, Sytl5, Strn

microRNA family: miR-299-3p
